Gene list: Rhein TTD 00010611
Species: Homo sapiens
Database: Enrichr library DSigDB
Set type: genes related to a drug: targets, kinase assay hits, perturbation signatures and literature links
Resource: http://tanlab.ucdenver.edu/DSigDB/DSigDBv1.0/

Genes (36):
CCR6, FEN1, EHMT2, POLI, CASP6, PTPN7, RBBP9, MCL1, PAFAH2, PRMT1, POLB, KDM4E, BCL2L1, PLA2G7, CTDSP1, BAZ2B, RBBP8, MAPT, ESR1, HSD17B10, HKDC1, RECQL, SIX1, ALOX15, POLK,
POLH, BLM, DNMT1, GLS, HSP90AA1, HSP90AB1, CXCR6, NFE2L2, WRN, KDM4A, GSTO1
